Organism: Mus musculus
Source: miEAA, GO Annotations indirect mature

microRNAs (1):
- mmu-miR-149-5p

microRNA set: protein de-ADP-ribosylation (GO:0051725)
